Organism: Canis lupus familiaris
Source: Gene Ontology annotations
Aspect: molecular function
Evidence codes: IBA biological aspect of ancestor; IEA electronic annotation

Genes annotated directly (1):
- NGLY1 (N-glycanase 1): enables, IEA; IBA

GO term: peptide-N4-(N-acetyl-beta-glucosaminyl)asparagine amidase activity
Catalysis of the reaction: 4-N-(N-acetyl-D-glucosaminyl)-protein + H2O = N-acetyl-beta-D-glucosaminylamine + peptide L-aspartate. This reaction is the hydrolysis of an N4-(acetyl-beta-D-glucosaminyl)asparagine residue in which the N-acetyl-D-glucosamine residue may be further glycosylated, to yield a (substituted) N-acetyl-beta-D-glucosaminylamine and the peptide containing an aspartic residue.
Identifier: GO:0000224
Synonyms: PNGase
Parent terms: is a hydrolase activity, acting on carbon-nitrogen (but not peptide) bonds, in linear amides
